# U87

Organism: Homo sapiens
Source: Enrichr library NCI-60 Cancer Cell Lines
Set type: genes highly expressed in a cancer cell line relative to other lines
Resource: http://biogps.org/downloads/

Genes (352):
MARCHF2 MARCHF8 AAK1 ABCA1 ABI1 ABLIM3 ABR ACOX3 ACVR1 ADAMTS5 ADCY8 ADH5 AHNAK2 AMBRA1 ANK2 ANKLE2 ANO10 ANXA1 AP3S2 AP5Z1 APOOL AQP9 ARHGEF6 ARL8B ARMH3
ASB1 ATG13 ATG5 ATOSB ATP1A2 ATP2B1 ATP6V0D1 AVEN BAALC BABAM2 BBOF1 BBS7 BIN1 BRAP C1orf21 C1orf216 CACNA1C CAMTA2 CARS2 CAST CAVIN3 CCDC93 CCPG1 CEND1 CFAP410
CGRRF1 CHCHD3 CLCN3 CLCN4 CLCN6 CLIP1 CMKLR2 COQ2 COQ7 CORO1B CPEB1 CPNE7 CRAT CRYM CSF1 CSNK1A1 CTIF CTNS CTSA CTSB CTSK CUL2 CYB5R4 CYLD DAGLA
DBI DENND1A DEPP1 DET1 DHDDS DNAL4 DNPEP DOLK DTNA DYRK3 ECM2 ECPAS EGR2 EIF2S2 EMC2 ENOX1 ENOX2 EPAS1 EPOR ERAP1 ERP44 ETV1 EVC FAH FAIM2
FBXO31 FGGY FIG4 FJX1 FKBP15 FLRT2 FLVCR2 FPR1 FTH1 FYN GALNT12 GARS1 GCC1 GEM GLTP GMFB GNB5 GNPDA1 GOLGA1 GPATCH3 GPR107 GRB10 GSDME GSPT1 GTF2H1
HAS1 HK1 HK2 HLCS HMOX1 HPF1 HSPA9 IARS1 IDS IFT52 IGFBP1 IL13RA1 IL36RN IMPACT IQCE ISCU ITGB3 ITGBL1 ITPR1 JAK2 KLF7 KLHDC10 KPLCE KPNA1 KYNU
LARP6 LHFPL6 LIG4 LIMK1 LOC100287552 LOC257152 LONP1 LPIN1 LRRC8E LSS LY96 LYRM2 LZTFL1 MAGOH2P MAN1C1 MAP1A MAP1LC3B MAP2K5 MAP3K20 MAP4 MAPKAP1 MAPRE2 MARF1 MCF2L MCTP1
MECP2 MED16 MED8 METTL2B MICALL1 MID1IP1 MILR1 MINDY2 MINDY3 MMUT MOCOS MRPS18A MSRA MT1F MT4 MTHFD2L MTMR9 MTSS1 MUM1 MVK MYO9A MYOZ2 NALF1 NAMPT NAPA
NCDN NCKAP1 NDUFS8 NFIC NIBAN1 NMB NMRK1 NPAS2 NPC1 NPR2 NPTXR NR0B1 NRBF2 NSMAF NUDT9 NUPR1 NXPE3 OPTN OSER1 OXCT1 PACS2 PAFAH2 PALMD PAMR1 PAPOLG
PAPPA2 PAQR3 PDE4DIP PDS5A PDSS2 PGRMC2 PHEX PI4K2A PID1 PIN4 PITRM1 PKNOX1 PLD1 PLEKHB2 PLEKHF1 PLEKHM1 POLR2L POPDC3 PPP1R7 PREPL PRKAG2 PRKCA PRKG1 PSAP PSMB7
PSMC2 PSMD8 PSMD9 PTGES PTP4A2 PTPRD PYROXD1 RAB22A RAB27B RAB2A RAB32 RABL3 RAD17 RCN1 RDH11 REEP5 RETREG1 RGS3 RHOQ RIMS3 RIN3 RMC1 RMND1 RNF10 RNF170
RRAGC RTN3 RTN4 SBF1 SEC63 SEL1L SFTPC SGMS1 SH2B1 SH3BGR SIGLEC15 SIRT6 SLC11A2 SLC24A1 SLC25A12 SLC31A2 SLC35A5 SLC35D2 SLC38A6 SLC38A7 SLC9A8 SLC9D1 SNX1 SNX2 SNX24
SPAG16 SPART SPATA6 SRI STAC STBD1 STC2 STIM1 STX2 TACC1 TBC1D13 TBC1D17 TCEA1 TECPR2 TESK1 THEMIS2 TIMP4 TLN2 TMBIM1 TMEM120B TMEM127 TMEM184C TMEM222 TMEM38B TMEM53
TMEM70 TMEM8B TMPRSS15 TPP1 TRAPPC3 TRIM22 UBE2B UBE2L3 UNC5B UROS UST VAC14 VIPAS39 VPS26C VPS9D1 WASHC3 WASHC4 WASHC5 WDR25 YIPF1 YIPF6 ZBTB6 ZBTB7A ZDHHC13 ZEB2
ZFYVE26 ZMYND11
